Disease: hyperinsulinemic hypoglycemia, familial, 1
Species: Homo sapiens
Database: GenCC gene-disease validity submissions
Identifier: MONDO:0009734

Genes (1):
- ABCC8 (ATP binding cassette subfamily C member 8): definitive (semidominant, Ambry Genetics); definitive (autosomal dominant, Ambry Genetics); strong (autosomal dominant, Genomics England PanelApp); strong (autosomal recessive, Genomics England PanelApp); 6 more
